# sister chromatid cohesion (GO:0007062)

Organism: Homo sapiens
Source: miEAA, GO Annotations indirect mature

microRNAs (525):
hsa-let-7a-2-3p, hsa-let-7a-5p, hsa-let-7b-5p, hsa-let-7c-3p, hsa-let-7c-5p, hsa-let-7d-5p, hsa-let-7e-5p, hsa-let-7f-5p, hsa-let-7g-3p, hsa-let-7g-5p, hsa-let-7i-5p, hsa-miR-1-3p, hsa-miR-100-5p, hsa-miR-101-3p, hsa-miR-103a-3p, hsa-miR-106b-3p, hsa-miR-107, hsa-miR-10a-3p, hsa-miR-10a-5p, hsa-miR-10b-3p, hsa-miR-1183, hsa-miR-1200, hsa-miR-122-5p, hsa-miR-1224-3p, hsa-miR-122b-3p,
hsa-miR-1233-5p, hsa-miR-1249-5p, hsa-miR-1257, hsa-miR-1266-5p, hsa-miR-1271-3p, hsa-miR-1272, hsa-miR-1273h-5p, hsa-miR-1275, hsa-miR-128-3p, hsa-miR-1281, hsa-miR-1286, hsa-miR-1292-5p, hsa-miR-1296-3p, hsa-miR-1301-3p, hsa-miR-1302, hsa-miR-1303, hsa-miR-1305, hsa-miR-130b-5p, hsa-miR-132-3p, hsa-miR-1321, hsa-miR-1322, hsa-miR-1324, hsa-miR-136-5p, hsa-miR-137-3p, hsa-miR-141-3p,
hsa-miR-142-3p, hsa-miR-143-5p, hsa-miR-144-3p, hsa-miR-146a-5p, hsa-miR-149-3p, hsa-miR-149-5p, hsa-miR-154-3p, hsa-miR-155-3p, hsa-miR-155-5p, hsa-miR-15a-5p, hsa-miR-15b-3p, hsa-miR-16-2-3p, hsa-miR-16-5p, hsa-miR-17-5p, hsa-miR-181a-5p, hsa-miR-181b-2-3p, hsa-miR-181b-3p, hsa-miR-181b-5p, hsa-miR-181c-5p, hsa-miR-181d-5p, hsa-miR-182-3p, hsa-miR-182-5p, hsa-miR-1827, hsa-miR-183-5p, hsa-miR-185-5p,
hsa-miR-186-5p, hsa-miR-190a-3p, hsa-miR-191-5p, hsa-miR-1910-3p, hsa-miR-1911-5p, hsa-miR-192-5p, hsa-miR-193b-3p, hsa-miR-193b-5p, hsa-miR-195-3p, hsa-miR-196a-5p, hsa-miR-197-3p, hsa-miR-1976, hsa-miR-200a-3p, hsa-miR-202-3p, hsa-miR-202-5p, hsa-miR-203a-3p, hsa-miR-2052, hsa-miR-21-3p, hsa-miR-21-5p, hsa-miR-210-3p, hsa-miR-2110, hsa-miR-212-3p, hsa-miR-215-3p, hsa-miR-215-5p, hsa-miR-218-5p,
hsa-miR-22-3p, hsa-miR-223-3p, hsa-miR-223-5p, hsa-miR-2276-3p, hsa-miR-2276-5p, hsa-miR-2277-3p, hsa-miR-2355-5p, hsa-miR-2392, hsa-miR-23a-3p, hsa-miR-23a-5p, hsa-miR-23b-5p, hsa-miR-24-3p, hsa-miR-25-3p, hsa-miR-25-5p, hsa-miR-2682-3p, hsa-miR-2682-5p, hsa-miR-26b-5p, hsa-miR-27a-3p, hsa-miR-27b-5p, hsa-miR-296-3p, hsa-miR-296-5p, hsa-miR-299-3p, hsa-miR-299-5p, hsa-miR-302a-5p, hsa-miR-30a-5p,
hsa-miR-30b-3p, hsa-miR-30c-1-3p, hsa-miR-30c-2-3p, hsa-miR-31-5p, hsa-miR-3120-3p, hsa-miR-3120-5p, hsa-miR-3121-3p, hsa-miR-3121-5p, hsa-miR-3122, hsa-miR-3124-3p, hsa-miR-3126-5p, hsa-miR-3134, hsa-miR-3148, hsa-miR-3150b-3p, hsa-miR-3162-5p, hsa-miR-3163, hsa-miR-3170, hsa-miR-3173-3p, hsa-miR-3175, hsa-miR-3189-5p, hsa-miR-3192-5p, hsa-miR-32-5p, hsa-miR-3200-5p, hsa-miR-3201, hsa-miR-320a-3p,
hsa-miR-324-5p, hsa-miR-328-3p, hsa-miR-339-5p, hsa-miR-33b-3p, hsa-miR-340-5p, hsa-miR-342-5p, hsa-miR-34a-5p, hsa-miR-34b-3p, hsa-miR-34b-5p, hsa-miR-3529-3p, hsa-miR-361-3p, hsa-miR-3613-5p, hsa-miR-3616-3p, hsa-miR-363-3p, hsa-miR-3651, hsa-miR-3658, hsa-miR-365a-3p, hsa-miR-3662, hsa-miR-3664-3p, hsa-miR-3665, hsa-miR-3667-3p, hsa-miR-367-3p, hsa-miR-3670, hsa-miR-3671, hsa-miR-3679-3p,
hsa-miR-3686, hsa-miR-3689a-3p, hsa-miR-3689b-3p, hsa-miR-3689c, hsa-miR-371a-3p, hsa-miR-371b-3p, hsa-miR-373-3p, hsa-miR-375-3p, hsa-miR-378j, hsa-miR-379-3p, hsa-miR-380-3p, hsa-miR-382-5p, hsa-miR-383-3p, hsa-miR-383-5p, hsa-miR-384, hsa-miR-3907, hsa-miR-3913-5p, hsa-miR-3925-5p, hsa-miR-3929, hsa-miR-3934-3p, hsa-miR-3943, hsa-miR-3944-5p, hsa-miR-409-3p, hsa-miR-409-5p, hsa-miR-411-3p,
hsa-miR-411-5p, hsa-miR-412-3p, hsa-miR-423-3p, hsa-miR-4251, hsa-miR-4252, hsa-miR-4256, hsa-miR-4267, hsa-miR-4270, hsa-miR-4271, hsa-miR-4278, hsa-miR-4279, hsa-miR-4298, hsa-miR-4306, hsa-miR-4318, hsa-miR-432-3p, hsa-miR-4323, hsa-miR-4324, hsa-miR-4328, hsa-miR-4420, hsa-miR-4423-3p, hsa-miR-4424, hsa-miR-4425, hsa-miR-4427, hsa-miR-4428, hsa-miR-4433a-3p,
hsa-miR-4433b-3p, hsa-miR-4441, hsa-miR-4446-5p, hsa-miR-4458, hsa-miR-4476, hsa-miR-4478, hsa-miR-4481, hsa-miR-4495, hsa-miR-4496, hsa-miR-449b-3p, hsa-miR-449c-5p, hsa-miR-4500, hsa-miR-4502, hsa-miR-4504, hsa-miR-450b-3p, hsa-miR-4510, hsa-miR-4518, hsa-miR-4524b-3p, hsa-miR-4525, hsa-miR-4533, hsa-miR-4536-5p, hsa-miR-4633-3p, hsa-miR-4639-5p, hsa-miR-4640-5p, hsa-miR-4644,
hsa-miR-4649-3p, hsa-miR-4659a-3p, hsa-miR-4659b-3p, hsa-miR-4660, hsa-miR-4664-5p, hsa-miR-4665-5p, hsa-miR-4668-3p, hsa-miR-4680-3p, hsa-miR-4682, hsa-miR-4683, hsa-miR-4689, hsa-miR-4698, hsa-miR-4700-3p, hsa-miR-4701-5p, hsa-miR-4708-3p, hsa-miR-4711-3p, hsa-miR-4713-3p, hsa-miR-4716-3p, hsa-miR-4719, hsa-miR-4722-3p, hsa-miR-4722-5p, hsa-miR-4723-5p, hsa-miR-4724-5p, hsa-miR-4725-3p, hsa-miR-4726-5p,
hsa-miR-4728-5p, hsa-miR-4735-5p, hsa-miR-4738-3p, hsa-miR-4739, hsa-miR-4742-3p, hsa-miR-4745-5p, hsa-miR-4747-5p, hsa-miR-4750-3p, hsa-miR-4755-5p, hsa-miR-4756-3p, hsa-miR-4756-5p, hsa-miR-4762-5p, hsa-miR-4768-3p, hsa-miR-4775, hsa-miR-4779, hsa-miR-4782-5p, hsa-miR-4784, hsa-miR-4791, hsa-miR-4793-5p, hsa-miR-4798-5p, hsa-miR-483-3p, hsa-miR-485-5p, hsa-miR-487a-3p, hsa-miR-491-5p, hsa-miR-493-5p,
hsa-miR-498-5p, hsa-miR-5006-3p, hsa-miR-5007-3p, hsa-miR-5010-5p, hsa-miR-5011-5p, hsa-miR-503-5p, hsa-miR-5047, hsa-miR-505-5p, hsa-miR-5089-5p, hsa-miR-509-3-5p, hsa-miR-510-3p, hsa-miR-510-5p, hsa-miR-511-3p, hsa-miR-515-3p, hsa-miR-5186, hsa-miR-5187-3p, hsa-miR-5189-3p, hsa-miR-518c-5p, hsa-miR-5196-3p, hsa-miR-5196-5p, hsa-miR-5197-5p, hsa-miR-519d-5p, hsa-miR-519e-3p, hsa-miR-520a-5p, hsa-miR-520d-5p,
hsa-miR-521, hsa-miR-524-5p, hsa-miR-525-5p, hsa-miR-526b-5p, hsa-miR-539-5p, hsa-miR-541-3p, hsa-miR-544b, hsa-miR-545-5p, hsa-miR-548a-5p, hsa-miR-548ab, hsa-miR-548ad-5p, hsa-miR-548ae-3p, hsa-miR-548ae-5p, hsa-miR-548ag, hsa-miR-548ah-3p, hsa-miR-548ai, hsa-miR-548aj-3p, hsa-miR-548ak, hsa-miR-548am-3p, hsa-miR-548am-5p, hsa-miR-548ap-5p, hsa-miR-548aq-3p, hsa-miR-548aq-5p, hsa-miR-548ar-5p, hsa-miR-548as-5p,
hsa-miR-548au-5p, hsa-miR-548ay-5p, hsa-miR-548az-5p, hsa-miR-548b-5p, hsa-miR-548ba, hsa-miR-548bb-5p, hsa-miR-548c-5p, hsa-miR-548d-5p, hsa-miR-548h-5p, hsa-miR-548i, hsa-miR-548j-3p, hsa-miR-548j-5p, hsa-miR-548n, hsa-miR-548o-5p, hsa-miR-548t-5p, hsa-miR-548w, hsa-miR-548x-3p, hsa-miR-548y, hsa-miR-550a-3-5p, hsa-miR-550a-5p, hsa-miR-551b-3p, hsa-miR-5586-5p, hsa-miR-559, hsa-miR-5694, hsa-miR-5698,
hsa-miR-570-5p, hsa-miR-5706, hsa-miR-574-5p, hsa-miR-578, hsa-miR-579-3p, hsa-miR-582-5p, hsa-miR-588, hsa-miR-590-3p, hsa-miR-593-5p, hsa-miR-605-5p, hsa-miR-6074, hsa-miR-6077, hsa-miR-6080, hsa-miR-6085, hsa-miR-609, hsa-miR-6124, hsa-miR-6127, hsa-miR-6129, hsa-miR-6130, hsa-miR-6133, hsa-miR-615-3p, hsa-miR-619-5p, hsa-miR-625-5p, hsa-miR-626, hsa-miR-629-5p,
hsa-miR-642a-5p, hsa-miR-648, hsa-miR-6500-5p, hsa-miR-6506-5p, hsa-miR-6507-3p, hsa-miR-6511a-5p, hsa-miR-6512-5p, hsa-miR-6513-5p, hsa-miR-654-5p, hsa-miR-656-3p, hsa-miR-657, hsa-miR-660-3p, hsa-miR-664b-3p, hsa-miR-665, hsa-miR-6715a-3p, hsa-miR-6721-5p, hsa-miR-6727-3p, hsa-miR-6728-5p, hsa-miR-6731-5p, hsa-miR-6732-5p, hsa-miR-6734-3p, hsa-miR-6742-5p, hsa-miR-6747-3p, hsa-miR-6748-5p, hsa-miR-6750-5p,
hsa-miR-6754-3p, hsa-miR-6754-5p, hsa-miR-6757-5p, hsa-miR-6759-3p, hsa-miR-6759-5p, hsa-miR-6760-3p, hsa-miR-6760-5p, hsa-miR-6768-5p, hsa-miR-6769a-3p, hsa-miR-6777-3p, hsa-miR-6778-5p, hsa-miR-6779-5p, hsa-miR-6780a-5p, hsa-miR-6780b-5p, hsa-miR-6781-3p, hsa-miR-6782-3p, hsa-miR-6782-5p, hsa-miR-6783-5p, hsa-miR-6785-5p, hsa-miR-6788-5p, hsa-miR-6791-3p, hsa-miR-6793-3p, hsa-miR-6793-5p, hsa-miR-6794-5p, hsa-miR-6795-5p,
hsa-miR-6796-3p, hsa-miR-6797-5p, hsa-miR-6798-5p, hsa-miR-6802-3p, hsa-miR-6804-5p, hsa-miR-6805-5p, hsa-miR-6808-5p, hsa-miR-6809-5p, hsa-miR-6813-5p, hsa-miR-6822-5p, hsa-miR-6823-5p, hsa-miR-6827-5p, hsa-miR-6829-3p, hsa-miR-6834-5p, hsa-miR-6839-3p, hsa-miR-6839-5p, hsa-miR-6846-3p, hsa-miR-6847-3p, hsa-miR-6854-5p, hsa-miR-6855-5p, hsa-miR-6856-3p, hsa-miR-6858-5p, hsa-miR-6859-3p, hsa-miR-6865-3p, hsa-miR-6869-5p,
hsa-miR-6870-5p, hsa-miR-6873-5p, hsa-miR-6874-5p, hsa-miR-6875-3p, hsa-miR-6875-5p, hsa-miR-6876-3p, hsa-miR-6876-5p, hsa-miR-6878-5p, hsa-miR-6883-5p, hsa-miR-6884-5p, hsa-miR-6887-5p, hsa-miR-6888-5p, hsa-miR-6891-5p, hsa-miR-6893-5p, hsa-miR-6895-5p, hsa-miR-7106-5p, hsa-miR-7111-5p, hsa-miR-7160-5p, hsa-miR-744-5p, hsa-miR-765, hsa-miR-766-5p, hsa-miR-769-3p, hsa-miR-770-5p, hsa-miR-7844-5p, hsa-miR-7845-5p,
hsa-miR-7852-3p, hsa-miR-7975, hsa-miR-8065, hsa-miR-8066, hsa-miR-8081, hsa-miR-8085, hsa-miR-8485, hsa-miR-873-5p, hsa-miR-874-3p, hsa-miR-874-5p, hsa-miR-875-3p, hsa-miR-877-5p, hsa-miR-887-5p, hsa-miR-921, hsa-miR-92a-1-5p, hsa-miR-92a-3p, hsa-miR-92b-3p, hsa-miR-93-3p, hsa-miR-93-5p, hsa-miR-940, hsa-miR-942-3p, hsa-miR-98-5p, hsa-miR-99a-3p, hsa-miR-99a-5p, hsa-miR-99b-3p
